Phenotype: pulmonary edema
Species: Mus musculus
Database: Mouse Genome Informatics, Mammalian Phenotype annotations of single-gene genotypes
Description: an accumulation of an excessive amount of serous fluid in the parenchyma and the alveoli via effusion of intravascular fluid from the pulmonary vascular bed
Identifier: MP:0003828
Synonyms: pulmonary oedema; wet lung
Parent terms: is a abnormal lung morphology; is a edema
Child terms with annotated genes: pulmonary alveolar edema (7)

Genes whose perturbation gives this phenotype (34):
- Il17ra (interleukin 17 receptor A): Il17ra<tm1Koll>/Il17ra<tm1Koll> PMID:11514607
- Hey2 (hairy/enhancer-of-split related with YRPW motif 2): Hey2<tm1Kkb>/Hey2<tm1Kkb> PMID:15297376
- Zfand5 (zinc finger, AN1-type domain 5): Zfand5<Gt(ROSA)72Sor>/Zfand5<Gt(ROSA)72Sor> PMID:17143286
- Sstr4 (somatostatin receptor 4): Sstr4<tm1Szo>/Sstr4<tm1Szo> PMID:19622729
- Epha3 (Eph receptor A3): Epha3<tm1Abn>/Epha3<tm1Abn> PMID:14585969
- Ptger4 (prostaglandin E receptor 4 (subtype EP4)): Ptger4<tm1Bhk>/Ptger4<tm1Bhk> PMID:9363893
- Pecam1 (platelet/endothelial cell adhesion molecule 1): Pecam1<tm1Mak>/Pecam1<tm1Mak> PMID:15632011
- Ighmbp2 (immunoglobulin mu DNA binding protein 2): Ighmbp2<nmd-2J>/Ighmbp2<nmd-2J> PMID:15069027
- Dpp4 (dipeptidylpeptidase 4): Dpp4<tm1.1(DPP4)Pbmj>/Dpp4<tm1.1(DPP4)Pbmj> PMID:28348219; Dpp4<tm1(DPP4)Vlcg>/? PMID:27795435
- Stat1 (signal transducer and activator of transcription 1): Stat1<tm1Rds>/Stat1<tm1Rds> PMID:20386712
- Lmna (lamin A): Lmna<tm2.1Gbon>/Lmna<+> PMID:23575224
- Adipoq (adiponectin, C1Q and collagen domain containing): Adipoq<tm1Ish>/Adipoq<tm1Ish> PMID:15907819
- Inpp5d (inositol polyphosphate-5-phosphatase D): Inpp5d<tm1Rkh>/Inpp5d<tm1Rkh> PMID:15944314
- Sirt1 (sirtuin 1): Sirt1<tm1Mcby>/Sirt1<tm1Mcby> PMID:12482959
- Copa (coatomer protein complex subunit alpha): Copa<tm1.1Shum>/Copa<+> PMID:32198142
- Slc38a2 (solute carrier family 38, member 2): Slc38a2<tm1a(KOMP)Wtsi>/Slc38a2<+> PMID:33439101
- Timp3 (tissue inhibitor of metalloproteinase 3): Timp3<tm1Rkho>/Timp3<tm1Rkho> PMID:16037568
- Zmynd10 (zinc finger, MYND domain containing 10): Zmynd10<tm1(KOMP)Wtsi>/Zmynd10<tm1(KOMP)Wtsi> PMID:29601588
- Erg (ETS transcription factor): Erg<tm1.1Path>/Erg<tm1.1Path> PMID:25062690
- Spag17 (sperm associated antigen 17): Spag17<tm1d(KOMP)Wtsi>/Spag17<tm1d(KOMP)Wtsi> PMID:23418344
- Bag3 (BCL2-associated athanogene 3): Bag3<Gt(OST16086)Lex>/Bag3<Gt(OST16086)Lex> PMID:16936253
- Dusp1 (dual specificity phosphatase 1): Dusp1<tm1Brv>/Dusp1<tm1Brv> PMID:16380513
- Aplnr (apelin receptor): Aplnr<tm1.1Path>/Aplnr<tm1.1Path> PMID:25062690
- Tlr4 (toll-like receptor 4): Tlr4<Lps-d>/Tlr4<Lps-d> PMID:15731076
- Atp2a2 (ATPase, Ca++ transporting, cardiac muscle, slow twitch 2): Atp2a2<tm1Ges>/Atp2a2<+> PMID:14630633
- Bloc1s6 (biogenesis of lysosomal organelles complex-1, subunit 6, pallidin): Bloc1s6<pa>/Bloc1s6<pa> PMID:8441253
- E2f3 (E2F transcription factor 3): E2f3<tm1Lees>/E2f3<tm1Lees> PMID:11909960
- Ntf3 (neurotrophin 3): Ntf3<tm1Par>/Ntf3<tm1Par> PMID:8841198
- Tie1 (tyrosine kinase with immunoglobulin-like and EGF-like domains 1): Tie1<tm1Sato>/Tie1<tm1Sato> PMID:7596437
- Cd14 (CD14 antigen): Cd14<tm1Frm>/Cd14<tm1Frm> PMID:15731076
- Upk1a (uroplakin 1A): Upk1a<em2Mgef>/Upk1a<em2Mgef> PMID:36042152
- Ahr (aryl-hydrocarbon receptor): Ahr<tm1Bra>/Ahr<tm1Bra> PMID:15123765
- Cav1 (caveolin 1, caveolae protein): Cav1<tm1Mls>/Cav1<tm1Mls> PMID:18849439
- Ace2 (angiotensin converting enzyme 2): Ace2<tm1Pngr>/Ace2<tm1Pngr> PMID:16001071; Ace2<tm1Pngr>/Y PMID:16001071; Ace2<tm1Pngr>/Ace2<tm1Pngr> PMID:24800825; 1 more

Further genes annotated to more specific terms (4):
Asah1, Chd2, Nos3, Prdx6
